# positive regulation of telomere maintenance via telomere lengthening

Organism: Drosophila melanogaster
Source: Gene Ontology annotations
Aspect: biological process
Evidence codes: IBA biological aspect of ancestor

Any process that activates or increases the frequency, rate or extent of telomere maintenance via telomere lengthening.

Genes annotated directly (1):
- tefu (telomere fusion): involved in, IBA

Identifier: GO:1904358
Synonyms: up regulation of telomere maintenance via telomere lengthening; up-regulation of telomere maintenance via telomere lengthening; upregulation of telomere maintenance via telomere lengthening
Parent terms: is a positive regulation of telomere maintenance; is a regulation of telomere maintenance via telomere lengthening
Regulates: positively regulates telomere maintenance via telomere lengthening
